Organism: Homo sapiens
Source: ChEA3 tissue library, heart
Content: genes co-expressed with the factor in samples of this tissue

Co-expressed genes (300):
ZNF626, RP11-80H5.5, TTL, AC004813.1, WTAPP1, ZNF157, NDST4, PDZD9, PTH2R, STK32A, RP11-570L14.1, WBP2NL, ARL5C, CARF, MSNP1, RP11-339A11.1, ARHGAP42P5, NPM1P24, OR51E2, USP17L6P, MAGEA11, PSG11, ZNF679, CTB-23I7.3, RP4-675G8.3,
ATP6V0CP1, PHOX2B, RP11-546B8.3, OR10J8P, RP11-618I10.4, RP11-561N12.6, CEACAM22P, MARVELD3, RP13-644M16.4, FUT6, ATAD3C, ALKBH2, PRAM1, PSPN, ACTR3C, GPR63, FAM131A, SPDYE3, HENMT1, TNFAIP8, SDSL, STMND1, LA16C-431H6.6, CDC20B, BRME1,
OGFR, HCAR1, SIRPB1, UNKL, RP11-10G12.2, FRS3, RUNDC3A, ZNF8, ZNHIT3, NARF, RPE, PALB2, POU2AF1, PSMG4, SFTPB, IFT56, RP11-480I12.9, MYO5C, SLC39A4, RP11-551L14.4, LRRC69, ZNF468, C10orf67, SLC25A23, MISO1,
RP11-849H4.2, PSMA6, DDX23, CDAN1, ZNF767P, ZBTB7B, SEH1L, NGLY1, NPHS2, ELMOD3, ETNK2, NANS, DEMA1, LILRA2, ZNF200, GPR65, ACOX1, CERS5, AHI1, RNASET2, SLC1A6, TMEM52B, CAMK1, NOL11, SCLY,
BMERB1, ANKRD42, IRAK1BP1, MLKL, AFG2A, SNX11, GCC2, FBXL20, PIK3CD, GATAD1, ATPAF2, SLC4A1, RPAIN, COX11, RIMKLA, KAT14, MTG2, CCDC66, XPNPEP3, AP4S1, ZCCHC8, MRTO4, TROAP, IFT22, MOSPD2,
WDR73, TRIM73, PARP8, RSBN1L, CHMP1B, MTND1P10, ZNF555, SEMA6B, ZNF264, GNAI3, GIMAP1, LSM7, PEX26, RP11-10O17.1, FHIP1A, AC069368.3, OSBPL10, ZNF813, TVP23C, RAB32, UNC80, TSLIG1, DTX4, ARHGAP22, COQ5,
LRCH3, DPPA4, TMEM41B, HUS1, ADPGK, ZNF808, PPP1R26P4, SNCA, FKBP11, ZNF471, ARHGAP28, TLNRD1, CCNB3P1, GAREM1, CSF3R, C19orf12, MTAP, CCDC12, IPO11, UBE2J2, FIBP, NLK, VPS35L, MKNK1, MVD,
EHBP1L1, PCNX4, POMT2, NKAP, PSEN1, SPRYD4, TESC, RBM8A, PM20D2, ITGB2, LPAL2, IER5, ZNF506, KIAA0930, PI4KB, UBE2Q1, RPS6KB2, RBM5, H2BC26, GNE, TMEM147, NSMF, FHIP2B, RANBP9, STARD10,
ZBED5, FLYWCH1, NFE2L2, DHX36, NUP107, KIFC3, PRMT2IP, ARHGEF6, IFT80, TEN1, EIF2B3, HLA-F, AVL9, IRAG1, COTL1, PDS5A, PPM1B, MX1, HCFC1, RBBP6, CDC5L, ATOSB, STIP1, EPB41L5, ELOC,
TMEM123, ORAI2, FER, ABCE1, RACK1, AK2, LGALS8, PRKCB, SHPRH, WDR90, DCAF11, MLLT6, CBL, ZNF121, ME2, POLR2A, TP53INP1, VGLL4, GRWD1, TRIM33, NXN, ANKLE2, TMEM170A, PYGL, TMEM59,
VAPB, TANGO2, RPL21, SPN, EFR3A, SMIM7, ATP6V1A, NCOA1, APLP1, PLCD3, GPR107, HBB, ASPA, NEDD4, CCNB1IP1, TMEM209, FZR1, CYFIP2, MEGF9, VPS26C, ELK4, TUBGCP6, TSG101, MICOS13, ZNFX1,
TXN2, SPOP, CYB561A3, COX17, APOBR, GTF2IRD2, RASGRP3, SLC28A2, DNTTIP2, RALGAPA1, BLOC1S6, RBM20, VPS13B, ATXN3, ANK3, PANK2, BMP7, INTU, SIRT5, EVI5, EMP2, MAPK1IP1L, SUPT6H, GPATCH1, PSIP1

Transcription factor: ZSCAN2 (zinc finger and SCAN domain containing 2)
